microRNA set: negative regulation of signaling receptor activity (GO:2000272)
Species: Mus musculus
Database: miEAA, GO Annotations indirect mature

microRNAs (69):
- mmu-miR-10a-5p
- mmu-miR-10b-5p
- mmu-miR-122-5p
- mmu-miR-124-3p
- mmu-miR-125b-5p
- mmu-miR-129-5p
- mmu-miR-144-3p
- mmu-miR-146a-5p
- mmu-miR-148a-3p
- mmu-miR-150-5p
- mmu-miR-152-3p
- mmu-miR-155-5p
- mmu-miR-17-5p
- mmu-miR-185-5p
- mmu-miR-18a-5p
- mmu-miR-19a-3p
- mmu-miR-19b-3p
- mmu-miR-205-5p
- mmu-miR-20a-5p
- mmu-miR-214-3p
- mmu-miR-216a-5p
- mmu-miR-217-5p
- mmu-miR-21a-5p
- mmu-miR-22-3p
- mmu-miR-23a-5p
- mmu-miR-26a-5p
- mmu-miR-26b-5p
- mmu-miR-27a-3p
- mmu-miR-27a-5p
- mmu-miR-27b-3p
- mmu-miR-296-3p
- mmu-miR-298-5p
- mmu-miR-301a-3p
- mmu-miR-3064-3p
- mmu-miR-335-3p
- mmu-miR-344d-3p
- mmu-miR-344e-3p
- mmu-miR-3473a
- mmu-miR-351-5p
- mmu-miR-362-5p
- mmu-miR-363-5p
- mmu-miR-365-3p
- mmu-miR-369-3p
- mmu-miR-374b-5p
- mmu-miR-3971
- mmu-miR-410-3p
- mmu-miR-425-5p
- mmu-miR-466f-3p
- mmu-miR-466f-5p
- mmu-miR-466h-5p
- mmu-miR-466j
- mmu-miR-466m-3p
- mmu-miR-466m-5p
- mmu-miR-466o-3p
- mmu-miR-466q
- mmu-miR-467b-5p
- mmu-miR-467e-5p
- mmu-miR-467h
- mmu-miR-486a-5p
- mmu-miR-494-3p
- mmu-miR-499-5p
- mmu-miR-532-3p
- mmu-miR-568
- mmu-miR-669m-5p
- mmu-miR-670-5p
- mmu-miR-687
- mmu-miR-696
- mmu-miR-882
- mmu-miR-9-5p
